SEPT2
Homo sapiens, miEAA, NPInter mature

microRNAs (110):
- hsa-miR-296-3p
- hsa-miR-877-3p
- hsa-miR-888-3p
- hsa-miR-181d-5p
- hsa-miR-4262
- hsa-miR-648
- hsa-miR-190b-5p
- hsa-miR-548n
- hsa-miR-548a-3p
- hsa-miR-144-3p
- hsa-miR-9-3p
- hsa-miR-628-3p
- hsa-miR-424-3p
- hsa-miR-3148
- hsa-miR-496
- hsa-miR-320a-3p
- hsa-miR-29b-1-5p
- hsa-miR-548p
- hsa-miR-744-3p
- hsa-miR-150-3p
- hsa-miR-15b-5p
- hsa-miR-4272
- hsa-miR-190a-5p
- hsa-miR-222-3p
- hsa-miR-340-3p
- hsa-miR-6838-5p
- hsa-miR-548c-3p
- hsa-miR-511-5p
- hsa-miR-181c-3p
- hsa-miR-125b-2-3p
- hsa-miR-548k
- hsa-miR-1228-3p
- hsa-miR-16-1-3p
- hsa-miR-1323
- hsa-miR-3137
- hsa-miR-23a-3p
- hsa-miR-186-3p
- hsa-miR-551b-3p
- hsa-miR-18a-3p
- hsa-miR-936
- hsa-miR-4293
- hsa-miR-425-3p
- hsa-miR-485-3p
- hsa-miR-579-3p
- hsa-miR-31-3p
- hsa-miR-32-3p
- hsa-miR-641
- hsa-miR-323b-3p
- hsa-miR-582-3p
- hsa-miR-140-3p
- hsa-miR-126-3p
- hsa-miR-499a-3p
- hsa-miR-616-3p
- hsa-miR-18b-3p
- hsa-miR-615-3p
- hsa-miR-2116-3p
- hsa-miR-181b-5p
- hsa-miR-450b-3p
- hsa-miR-24-2-5p
- hsa-miR-659-3p
- hsa-miR-320c
- hsa-miR-1283
- hsa-miR-548e-3p
- hsa-miR-642a-5p
- hsa-miR-577
- hsa-miR-216a-3p
- hsa-miR-421
- hsa-miR-2115-3p
- hsa-miR-320b
- hsa-miR-320d
- hsa-miR-509-3p
- hsa-miR-342-3p
- hsa-miR-548o-3p
- hsa-miR-15a-3p
- hsa-miR-3065-3p
- hsa-miR-545-3p
- hsa-miR-27b-3p
- hsa-miR-515-3p
- hsa-miR-181a-3p
- hsa-miR-574-3p
- hsa-miR-519e-3p
- hsa-miR-33a-3p
- hsa-miR-205-3p
- hsa-miR-7-2-3p
- hsa-miR-3143
- hsa-miR-652-3p
- hsa-miR-21-3p
- hsa-miR-223-3p
- hsa-miR-1322
- hsa-miR-15b-3p
- hsa-miR-3162-5p
- hsa-miR-1272
- hsa-miR-195-3p
- hsa-miR-548f-3p
- hsa-miR-34c-3p
- hsa-miR-596
- hsa-miR-3120-3p
- hsa-miR-759
- hsa-miR-578
- hsa-miR-497-3p
- hsa-miR-3156-5p
- hsa-miR-4307
- hsa-miR-590-3p
- hsa-miR-1244
- hsa-miR-153-3p
- hsa-miR-373-3p
- hsa-miR-122-3p
- hsa-miR-924
- hsa-miR-3163
- hsa-miR-1197
